Organism: Homo sapiens
Source: Harmonizome dataset GeneSigDB Published Gene Signatures
Set type: PubMedID
Association: gene-PubMedID associations by PubMedID of publication reporting gene signature
Measurement: association by data aggregation

Genes (536):
CXCR5, MICALL2, SGCG, SLC25A4, RAB13, PAWR, MICALL1, HOPX, CXCL12, SOD3, ARAP1, CASKIN2, DIP2C, DUSP1, AGTR1, TNFSF13, VAMP2, C3, PTGIS, DPT, NGFR, IGFBP5, C1S, WBP1L, RPL5,
OLFML1, SEPTIN6, MSRA, SNORA21, ID4, PLPP3, ADAMTSL3, LSM14A, ESRRG, SRSF5, CNOT1, NYNRIN, NAA60, LUC7L, RSF1, IER3, HSD3B2, CD55, OMD, PARP3, SSH3, TNFRSF25, HTR2B, ATRX, CYBB,
COL6A1, SIRT2, CEBPD, RPL27, DUSP26, DNAJC4, ZNF185, LRRC32, PLAT, GSDMD, NR2F2, CTH, FAM182B, NDUFB11, CNNM2, ARHGAP25, NPY1R, SYDE1, CHD3, ADH1B, SV2B, ECHDC2, TAGLN, DCN, ASCC1,
FOXC2, CRYL1, CREM, HEPH, SLC23A2, SLC47A1, FOS, PLA2G6, DEFB4B, RASIP1, SEPTIN4, COX16, PRELP, EGR3, KLK5, EHD3, GGT5, TEK, PTH1R, TOB1, GLUD1, AAK1, BCAT2, KLF11, MYLK,
ALDH6A1, PIP4K2B, GTF2H5, KLF6, CDH6, RAMP1, BGN, NR2F1, RARRES1, NHERF1, EFEMP2, CACNG5, ACSF2, PCSK2, GAS7, TCF21, PTGER4, CAVIN1, KAT6B, HDAC4, ATP2B3, SRPK3, DXO, MXRA5, FUT8,
TPSAB1, HYI, NKRF, EPHA2, DNAJB12, ASMTL, NBL1, FAXDC2, CASP9, TCF7L1, DHRS1, IGFBP4, RCBTB2, KCNA4, UBTF, GEM, PLA2G4A, EXT1, SPON2, MEPCE, GRAMD4, VEZF1, COQ8A, PHACTR2, NUP88,
TPD52L1, NR4A3, REM1, LYRM1, TM7SF2, KLHDC8A, CEP68, ABCB1, EPHX2, KMT2A, CD2BP2, MXD4, MTNR1A, CHRDL1, CSDC2, GPT, SEMA6A, FBXW4, INTS9, NUPR1, DCXR, CYP11B2, VWA5A, MT2A, OR2J3,
APOD, KCNN2, MICAL2, ISLR, DKK3, MGP, GPM6B, EIF2D, KCTD14, TSPO, CYP2A7, EIF3L, IL17RB, ADAM22, FAM53B, MEIS3P2, SF1, MECP2, MT1X, TNS1, PLD1, KAT2A, GSTT1, SORBS3, RBPMS,
PLEKHO2, LUM, LSP1, IGFBP6, COL4A3, CAMK1, RORA, SPATA20, NRXN1, AMPD3, MYLIP, SLC16A2, CALHM2, CHD4, KCNA5, LTBP4, CUL5, HDDC2, MMP2, PDZRN3, ST3GAL4, CYP7B1, THUMPD1, SRGAP3, ICAM1,
LMF1, GPC3, SLCO2A1, PCGF2, INPP5K, METTL9, ALDH3A2, FMO2, CIB2, CERK, RHOB, HSD3BP1, MAPK10, CYP21A1P, GCAT, NOCT, RARRES2, EBP, ARHGEF3, EGR1, LUZP2, KIF5C, FOSB, LRP1, BTG2,
NUDT3, ZMYND11, DNPH1, RHOT1, MVP, ALAS1, TPT1, LAMB2, FAS, ACADVL, FXYD1, DYNLT3, TOB2, CLEC3B, RANBP9, JUNB, SIRT1, CRISPLD2, SEMA3B, CNP, CD34, FBLN5, TM4SF1, PHKG1, ESR1,
RPS9, CNN2, SERPING1, EEF1D, HIBCH, MUC2, ALDH1L1, PLP1, HOXB5, PLEKHO1, ZFP36L2, BAALC, IFI35, ZYX, ZNF688, SOX9, NR4A2, MEIS2, EIF3M, POSTN, SORBS2, OGN, PARVB, NAB2, EPX,
VSNL1, PPIG, PNLIPRP1, FHL1, RBKS, AKR1B1, SNORA69, CYP11B1, MYO7A, LRP5, CD302, ST3GAL6, GPRASP1, SREBF1, POLDIP2, LPAR1, SHLD2, ATP1A2, IFT38, PGPEP1, ACTG1, SCUBE2, RGN, WFDC1, JAM3,
KYNU, KLF5, FBLN1, COL4A4, NR4A1, MPST, NCF4, AOX1, PEBP1, TLE2, OPLAH, IRF5, ABCG1, PTCH1, STAB1, VIPR1, TGFB3, UBXN1, FERMT1, CTTN, H2BC15, SLC25A28, CRHBP, LY6E, HSD3BP2,
OGT, NEIL1, RBFA, TK2, RETSAT, RAPGEF4, MS4A2, CAT, IRF1, DDI2, CD81, ATP10A, EMILIN1, DDX27, ITGA8, PODXL, CCL2, NDRG2, SNORA48, BDH2, EIF4EBP3, IER2, ROBO3, LMOD1, TNFSF10,
AADAC, LARP6, CDH2, HOXB1, CSF1, PKIG, CREBL2, CCDC85B, WWP2, LEPR, ZFP36, AEBP1, FTSJ1, OLFML3, ABLIM1, MPG, MOXD1, TSPYL4, KDM5A, PATZ1, KLF2, NPEPPS, PTPN4, G0S2, PDK2,
ABCA1, MT1E, PHLDA1, PLTP, H3-3B, AMT, IRF4, KCNK3, MAFF, NFIC, DLGAP1, HOXA5, ARHGEF15, CYB561, RPL38, RUNX1, MAOB, KCNJ5, PAK5, PRPF8, SGSM2, ATP1B3, ADIPOQ, LHPP, TTC19,
TMEM204, FTSJ3, WDR6, IFT46, PDGFD, FZD1, EIF2B4, RNF39, ITM2A, LHFPL6, SUPT6H, CSRP1, PLN, DOCK1, GLS2, ASB13, GABBR1, RASSF2, CUEDC2, APOL6, CTDSP1, COLEC11, GAS1, DNAJC12, SORBS1,
DDX5, CALD1, TALDO1, CER1, PCDHGC5, MINAR1, CBFA2T3, RARA, SPOCK2, POLL, IL18BP, SNORA70, ABHD14A, MFAP5, WNT4, RBMS3, CTSF, LGI1, RAI2, FAAH, CFHR1, SPSB3, AKR7A2, HGF, RPL29,
FLRT1, SIRPA, SPON1, TMEM222, APOC1, RPS4X, CCN3, AXL, CTAGE8, MAP3K11, CTSO, SMTN, STUB1, LRRN3, GMPR, C7, MT1G, C1QTNF1, RIMS2, MT1H, SFRP4, FAH, DGKA, KCNQ1, C1R,
NPR1, SSPN, IL33, ZNF331, FGF12, PID1, LAMA2, MGMT, HNF4A, ASPN, FKBP9P1, B3GNT4, CFH, EOLA2, CREB3L1, CD248, IFITM2, PDGFRA, SHC2, GBX1, COX7A1, AHNAK, CFD, CCNL1, ACSM5,
CDC42EP4, RNF122, UBB, TMCC1, ERBB3, ARMC9, MMP23B, LAMC3, EMD, SCN7A, VCAN

Set: 17234769-TableS2b
Study: PMID:17234769
Link: http://genesigdb.org/genesigdb/signaturedetail.jsp?signatureId=17234769-TableS2b
